Organism: Rattus norvegicus
Source: Alliance of Genome Resources disease annotations
Evidence codes: IEA electronic annotation

Associated genes (1):
- Gata1 (GATA binding protein 1): implicated via orthology, IEA based on GATA1 (Hsa)

Disease: transient myeloproliferative syndrome
A myeloproliferative neoplasm characterized by leukocytosis in newborns with Down syndrome.
Identifier: DOID:0060888
Synonyms: MST; TAM; transient abnormal myelopoiesis; transient leukemia; transient leukemia of Down syndrome; transient myeloproliferative disease
Parent terms: is a Down syndrome; is a myeloproliferative neoplasm; is a Leukemoid Reaction
